Organism: Homo sapiens
Source: Harmonizome dataset GO Molecular Function Annotations 2015
Set type: molecular function

Genes (67):
- PPP2R1A (protein phosphatase 2 scaffold subunit Aalpha)
- PPP1R7 (protein phosphatase 1 regulatory subunit 7)
- IGFBP3 (insulin like growth factor binding protein 3)
- RCAN2 (regulator of calcineurin 2)
- DMPK (DM1 protein kinase)
- PPP1R37 (protein phosphatase 1 regulatory subunit 37)
- PPP1R10 (protein phosphatase 1 regulatory subunit 10)
- PTN (pleiotrophin)
- PPP1R35 (protein phosphatase 1 regulatory subunit 35)
- PPP1R11 (protein phosphatase 1 regulatory inhibitor subunit 11)
- PPP1R26 (protein phosphatase 1 regulatory subunit 26)
- PPME1 (protein phosphatase methylesterase 1)
- URI1 (URI1 prefoldin like chaperone)
- PPP2R2C (protein phosphatase 2 regulatory subunit Bgamma)
- PPP1R1B (protein phosphatase 1 regulatory inhibitor subunit 1B)
- PPP1R16B (protein phosphatase 1 regulatory subunit 16B)
- PPP2R5E (protein phosphatase 2 regulatory subunit B'epsilon)
- PPP1R17 (protein phosphatase 1 regulatory subunit 17)
- PPP1R1C (protein phosphatase 1 regulatory inhibitor subunit 1C)
- PPP4R2 (protein phosphatase 4 regulatory subunit 2)
- SH3RF2 (SH3 domain containing ring finger 2)
- CABIN1 (calcineurin binding protein 1)
- RCAN1 (regulator of calcineurin 1)
- WBP11 (WW domain binding protein 11)
- IGBP1 (immunoglobulin binding protein 1)
- PPP1R15A (protein phosphatase 1 regulatory subunit 15A)
- PPP1R14C (protein phosphatase 1 regulatory inhibitor subunit 14C)
- ANKLE2 (ankyrin repeat and LEM domain containing 2)
- PHACTR1 (phosphatase and actin regulator 1)
- NSFL1C (NSFL1 cofactor)
- ARPP19 (cAMP regulated phosphoprotein 19)
- ELFN2 (extracellular leucine rich repeat and fibronectin type III domain containing 2)
- PPP2R5D (protein phosphatase 2 regulatory subunit B'delta)
- SET (SET nuclear proto-oncogene)
- PPP2R3A (protein phosphatase 2 regulatory subunit B''alpha)
- PHACTR4 (phosphatase and actin regulator 4)
- PPP2R5B (protein phosphatase 2 regulatory subunit B'beta)
- PPP1R36 (protein phosphatase 1 regulatory subunit 36)
- PPP2R2D (protein phosphatase 2 regulatory subunit Bdelta)
- LMTK2 (lemur tail kinase 2)
- PHACTR3 (phosphatase and actin regulator 3)
- PPP1R3B (protein phosphatase 1 regulatory subunit 3B)
- PTPA (protein phosphatase 2 phosphatase activator)
- PPP1R9B (protein phosphatase 1 regulatory subunit 9B)
- PPP4R4 (protein phosphatase 4 regulatory subunit 4)
- PPP1R14A (protein phosphatase 1 regulatory inhibitor subunit 14A)
- PPP2R5A (protein phosphatase 2 regulatory subunit B'alpha)
- B3GAT3 (beta-1,3-glucuronyltransferase 3)
- PPP2R5C (protein phosphatase 2 regulatory subunit B'gamma)
- PPP2R2A (protein phosphatase 2 regulatory subunit Balpha)
- EIF2AK2 (eukaryotic translation initiation factor 2 alpha kinase 2)
- UBXN2A (UBX domain protein 2A)
- UBXN2B (UBX domain protein 2B)
- RCAN3 (regulator of calcineurin 3)
- PHACTR2 (phosphatase and actin regulator 2)
- PPP1R8 (protein phosphatase 1 regulatory subunit 8)
- PPP1R2 (protein phosphatase 1 regulatory inhibitor subunit 2)
- PPP2R2B (protein phosphatase 2 regulatory subunit Bbeta)
- ENSA (endosulfine alpha)
- PPP4R1 (protein phosphatase 4 regulatory subunit 1)
- ELFN1 (extracellular leucine rich repeat and fibronectin type III domain containing 1)
- PPP1R14B (protein phosphatase 1 regulatory inhibitor subunit 14B)
- PPP1R27 (protein phosphatase 1 regulatory subunit 27)
- SAG (S-antigen visual arrestin)
- PPP1R14D (protein phosphatase 1 regulatory inhibitor subunit 14D)
- SHOC2 (SHOC2 leucine rich repeat scaffold protein)
- PPP1R1A (protein phosphatase 1 regulatory inhibitor subunit 1A)

Gene set: protein phosphatase regulator activity
Modulates the activity of a protein phosphatase, an enzyme which catalyzes of the removal of a phosphate group from a protein substrate molecule. (Gene Ontology, GO_0019888)
Link: http://amigo.geneontology.org/amigo/term/GO:0019888
